# meiotic DNA repair synthesis

Organism: Drosophila melanogaster
Source: Gene Ontology annotations
Aspect: biological process
Evidence codes: IMP mutant phenotype

During meiosis, the synthesis of DNA proceeding from the broken 3' single-strand DNA end that uses the homologous intact duplex as the template.

Genes annotated directly (2):
- CycG (Cyclin G): involved in, IMP PMID:22976300
- okr (okra): involved in, IMP PMID:9732269

Further genes annotated to more specific terms (1):
- Brca2 (BRCA2, DNA repair associated)

Identifier: GO:0000711
Parent terms: is a DNA synthesis involved in DNA repair; is a meiosis I cell cycle process
Child terms with annotated genes: meiotic DNA repair synthesis involved in reciprocal meiotic recombination (1)
